Set: PKMTs methylate histone lysines
Species: Homo sapiens
Database: Harmonizome dataset Reactome Pathways
Link: http://www.reactome.org/PathwayBrowser/#/R-HSA-3214841
Set type: pathway
Association: protein-pathway associations from curated pathways
Measurement: association by literature curation

Genes (29):
- PRDM8 (PR/SET domain 8)
- SMYD3 (SET and MYND domain containing 3)
- ASH2L (ASH2 like, histone lysine methyltransferase complex subunit)
- H3C1 (H3 clustered histone 1)
- SETDB1 (SET domain bifurcated histone lysine methyltransferase 1)
- NSD3 (nuclear receptor binding SET domain protein 3)
- SETD7 (SET domain containing 7, histone lysine methyltransferase)
- H3C15 (H3 clustered histone 15)
- SETD2 (SET domain containing 2, histone lysine methyltransferase)
- NSD2 (nuclear receptor binding SET domain protein 2)
- EHMT2 (euchromatic histone lysine methyltransferase 2)
- KMT2A (lysine methyltransferase 2A)
- SUV39H1 (SUV39H1 histone lysine methyltransferase)
- EHMT1 (euchromatic histone lysine methyltransferase 1)
- SMYD2 (SET and MYND domain containing 2)
- WDR5 (WD repeat domain 5)
- RBBP5 (RB binding protein 5, histone lysine methyltransferase complex subunit)
- SUV39H2 (SUV39H2 histone lysine methyltransferase)
- SETDB2 (SET domain bifurcated histone lysine methyltransferase 2)
- KMT2D (lysine methyltransferase 2D)
- H4C1 (H4 clustered histone 1)
- NSD1 (nuclear receptor binding SET domain protein 1)
- ATF7IP (activating transcription factor 7 interacting protein)
- KMT2B (lysine methyltransferase 2B)
- SETD1A (SET domain containing 1A, histone lysine methyltransferase)
- KMT2E (lysine methyltransferase 2E (inactive))
- KMT2C (lysine methyltransferase 2C)
- SETD1B (SET domain containing 1B, histone lysine methyltransferase)
- PRDM9 (PR/SET domain 9)
